# PMC6503873-aging-11-101904-s002.xlsx-Y Vs O ECC-Unique Elderly Down-Regulated

Organism: Homo sapiens
Source: Enrichr library Rummagene signatures
Set type: gene sets mined from supplementary tables of open-access papers
Resource: https://rummagene.com/

Labelled down (19):
- CHAD (chondroadherin)
- CTXN3 (cortexin 3)
- REXO4 (RNA exonuclease 4)
- MAP6D1 (MAP6 domain containing 1)
- NCAM1 (neural cell adhesion molecule 1)
- SLC25A25 (solute carrier family 25 member 25)
- OSBPL7 (oxysterol binding protein like 7)
- RPUSD1 (RNA pseudouridine synthase domain containing 1)
- USP46 (ubiquitin specific peptidase 46)
- FANCE (FA complementation group E)
- GALM (galactose mutarotase)
- LGI1 (leucine rich glioma inactivated 1)
- ANO8 (anoctamin 8)
- OSGIN1 (oxidative stress induced growth inhibitor 1)
- SLC45A3 (solute carrier family 45 member 3)
- NEO1 (neogenin 1)
- EXTL1 (exostosin like glycosyltransferase 1)
- SEC14L5 (SEC14 like lipid binding 5)
- ANK1 (ankyrin 1)

Study: PMC6503873
